Phenotype: resistance to killing by host cells: increased
Species: Candida albicans SC5314
Database: Candida Genome Database phenotype annotations
Description: The ability of a pathogen to survive an attack by host cells such as neutrophils.

Genes whose perturbation gives this phenotype (8):
- CEK1 (mitogen-activated serine/threonine-protein kinase): null, homozygous diploid, classical genetics, 2 hrs at MOI 1:40 PMID:17346314
- CLA4 (serine/threonine protein kinase): null, homozygous diploid, classical genetics PMID:12379711
- ECE1 (candidalysin): null, homozygous diploid, classical genetics, via platelet release from megakaryocytes PMID:38246240; null, homozygous diploid, classical genetics, by activated megakaryocytes PMID:38246240
- HIR1 (Hir1p): null, homozygous diploid, classical genetics PMID:34289370
- OMA1: null, homozygous diploid, classical genetics PMID:27325672
- PMT2 (dolichyl-phosphate-mannose-protein mannosyltransferase): null, heterozygous diploid, classical genetics PMID:17885949
- PMT5 (putative dolichyl-phosphate-mannose--protein mannosyltransferase): null, homozygous diploid, classical genetics PMID:17885949
- PRA1 (Pra1p): null, homozygous diploid, classical genetics, increased resistance to PMN-mediated killing PMID:17277107; null, homozygous diploid, classical genetics, 32% of wild-type control remained viable whereas 88% of pra1 mutants retained viability PMID:21245270
